# mmu-miR-466a-3p

Organism: Mus musculus
Source: RegNetwork

Targets (565):
Mpzl1, Plb1, Thoc7, Gli1, Prkra, Akap6, Zfp804a, Enpp2, Papolg, Srpk2, Ubap2l, Tmem50a, Scg2, Pck1, Fam241b, Ccer1, Aip, Katnbl1, Zfp148, Tas1r3, Smad5, Pias1, Pdgfa, Trp53inp1, Magel2,
Cdk6, Adam17, Ythdf1, Abcc4, Nrf1, Cttnbp2, Tab2, Pid1, Tyr, Acer2, Birc6, Tnfrsf21, Cracd, Slc30a3, Max, Neurog2, Cops4, Dhx40, Ngrn, Pappa, Gpm6b, Isl1, Zbtb44, B3gnt2, Gm10280,
Kcnc1, Rab27a, Epc2, Elf4, Mbnl1, Isca2, Htra1, Chuk, Tmem38b, Anapc15, Atl1, Itsn1, Rnf180, Tshz3, Gucy1b1, Stxbp5, Foxg1, Bmp5, Cers6, Dcaf12l2, Rimklb, Frmd6, Klhl12, Mid2, Prr32,
Aurka, Adra1b, Trim44, Shld2, Epha5, Rnf19b, Hivep1, Znrf3, Rnf220, Tnfrsf4, Mstn, Ccnt2, Prkag2, Tfg, Magee1, Cenpi, Syne2, Zfp354a, Krit1, Tmem161b, Arhgap44, Tsc22d2, Golph3, Pik3ap1, Pde4dip,
Pdzd8, Gmfb, Synj1, Eml6, Etaa1, Sp1, Xkr6, Ppp6r1, Snx16, Ptprd, Fbxo41, Rusc2, Lsamp, Prrx2, Anapc4, Syf2, Mfsd2a, Sncb, Tgfbr3, 2300009A05Rik, Arl6ip6, Ube2o, Gpc6, Crem, Omg,
Arhgap12, Gk, Lin9, Tpx2, Igbp1, Arhgap35, Pds5b, Arid1b, Arhgap6, Pnrc1, Pwwp3b, Pgm2l1, Fam120c, Psg17, Gria3, Lrig3, Med1, Smad7, Otc, Ssbp2, Rbm26, Xdh, Rgmb, Filip1l, Ash1l,
Spp1, Celsr3, Foxp2, Dbx2, Ddx21, Ccser1, Papola, Pttg1, Dennd4c, Olfml2b, Tada1, Nrp2, Rhoq, Pitpnb, Aff4, Mon2, Sox21, Cdh2, Cltc, Fam91a1, Gda, Slc12a1, Dmd, C2cd5, Kcns2,
Dcaf10, Rassf1, Necap1, Phactr2, Pdcd10, Ube2t, Zfp952, BC034902, Edn1, Gnaq, Pde10a, Pcf11, Prrc2b, Kbtbd2, Lin54, Pkib, Ckap5, Chd9, Cntn1, Taok1, Xlr4c, Fbxo4, Phf6, Chek1, Creb1,
Gabrq, St8sia3, Tcf4, Ccdc169, Agap3, Sorcs3, Rbfox2, Pex5, Dnajb9, Asxl2, Ift80, Mxi1, Ubald1, Jade1, Arhgef10l, Topbp1, Khdrbs2, B4galt1, Ube3a, Tbl1xr1, Nampt, Tjp2, Tsc22d1, Sgpp2, Mat2b,
Snx27, Ubr3, Satb2, Cenpc1, Vti1a, Rnf125, Cebpb, Zfp36l2, Apobec1, Trp53bp1, Gucy1a1, Fxr2, Ssbp1, Cxxc4, Mphosph6, Gata3, Rsbn1, Cfap20dc, Slc30a1, Dock10, Slc4a7, Fgfr2, Wif1, Clptm1l, Arid4a,
Qki, Chn2, Rfx3, Arl5a, Saxo6, Cdk19, Mex3c, Spink6, Baz2b, Ctdspl2, Atp6v1a, Rad54l2, Smim45, Pes1, Sec23b, Rbbp9, Shb, Cecr2, Brms1l, Abcd2, AK129341, Marcks, Irf1, Mllt11, Cnot2,
Atoh1, Kcmf1, Xpot, Braf, Nup153, Zmat2, Rbm25, Il1a, Bmper, Gtf2ird1, Homer1, Tasp1, Foxf2, Depdc7, Atf7ip, Hs3st3b1, Ciart, Hcrtr2, Zfp644, Zxdb, Jmjd4, Spcs2, Ralgps2, Tnik, Runx1,
Zfp462, Rnf34, Prkacb, Ankrd1, Ier3, Scn3b, Nr1d2, Stk17b, Tank, Gsk3b, Pfdn4, Cask, Kcnip4, Slc41a3, Fnip1, Ccn3, Arid3b, Prkcd, Taf4b, Slc25a14, Csnk1g3, Zdhhc21, Asph, Tnfsf18, Wdr43,
Sis, Hace1, Zfand6, Slc22a16, Tbc1d22b, Cycs, Il11ra2, Pygm, Dock4, Lrrc8c, Secisbp2, Yes1, Usp25, Slc10a7, Cxcl16, B3galt1, Pdik1l, Dnpep, Mplkip, Rnf144b, Snip1, Sp100, Phrf1, AI182371, C77370,
Plcl2, Lonrf1, Evx1, Rgs4, Slbp, Sbno1, Sirt1, Ss18l1, Mkrn3, Slf2, Lrp12, Eme1, Smarca1, Dcun1d3, Mllt3, Robo2, Adcyap1, Unk, Mblac2, Elavl4, Trhr, Itgb3, Uty, Rabgap1l, Rtn4,
Ywhag, Klf6, Smad6, 4933427D06Rik, Pfkfb2, Senp6, Tspan12, Ccdc25, Clspn, Tmtc1, Rbm24, Ubxn7, Fzd7, Tub, Usp19, Il11ra1, Golim4, Fut9, Phip, Srgap3, Neurod1, Tmem161a, Icam5, Timm10, Kansl1,
Chd5, Cnot6l, Nck2, Pdgfrl, Ghr, Cd69, Reep1, Slc4a4, Svil, Rc3h2, Ids, B3gnt1, Lin28b, Mier3, Nup58, Sltm, Ccdc138, Uap1, Lrrk2, Chmp4c, Gfod1, Kbtbd8, Pank3, Ipcef1, Ddx10,
Rorb, Dach1, Ccdc32, Ift56, Dennd4a, E2f5, Csnk2a1, Pcdh19, Stard13, Schip1, Rcn2, Mef2a, Aspm, Sugp1, Zfp503, Dmrt2, Sva, Lrrc1, Dmxl1, Muc20, Strip1, Fubp1, AI854703, Blcap, Cacna1g,
Zbtb6, Slco5a1, Trhde, Fbh1, Vat1, Dcun1d4, Ppp1r9b, Rev1, Npm1, Dusp6, Cldn14, Grem2, Atad1, Lemd3, Fli1, AI118078, Zbtb46, Slc38a2, Cnr1, Gabra2, Dbx1, Tm6sf1, Msx2, Phf20l1, Aga,
Cdc50a, Foxa1, Zmat1, Golga7b, Prss23, Rnf2, Slc7a11, Eif2a, Asf1b, Pdpk1, Col11a1, Akap11, Trip12, Setd7, Zfp36l1, Sec31a, Zeb1, Ankrd13c, Mzt1, Chl1, Bcl6, Tspan2, Gripap1, Cdc14a, Pkd2,
Tbx15, Styk1, Akap12, Lcorl, Ubap2, Onecut2, Shisal2b, Cysltr1, Acsl4, Hlf, Slc4a1ap, Trim42, Pik3r1, BC003331, Snrk, Rasl11a, Cep55, Rnf214, Btaf1, Umod, Tmod2, Gabpb2, Slc2a13, Mettl24, Prr12,
Sbno2, Creb3, Fhip1b, Gabrb2, Psg27, Tbx22, Srgn, Ptma, Pde3a, Lurap1l, Dlc1, Nsmaf, Camsap2, Ptprr, Sesn3, Fzd5, Pwwp2a, Azin1, Gtf2h1, Cdk5r1, Fasl, Il1b, Shoc2, Samtor, Herpud1,
Septin3, Spry1, Npy6r, Gli3, Pdgfd, Sinhcaf, Cnbp, Sema3a, Txlng, Hoxd9, Bcl2l11, Gtf2b, Aplp1, Klf15, Rbbp6
